Transcription factor: ZNF852 (zinc finger protein 852)
Species: Homo sapiens
Database: ChEA3 tissue library, upper GI
Content: genes co-expressed with the factor in samples of this tissue

Co-expressed genes (300):
RP11-15K19.2, SGCZ, CPN1, RPL35AP3, FFAR3, DND1P1, HNRNPA1P41, AL365181.1, RP11-432F4.2, VTN, RP11-83J16.1, SSTR1, PDLIM4, OR6C4, RP11-93H12.3, RP11-296O14.1, CD200R1L, CTD-2315A10.2, PSD, CTC-448F2.3, GAPDHP39, CEP57L1P1, AC245015.1, RP11-451O13.1, RPL21P109,
RP11-440K22.1, RP11-678D18.1, RP13-75G22.1, SNX17, TEKT5, DSCAML1, PROX1, RDH12, GSTT2, ZNF282, SLC22A10, CPT2, RP11-555K12.2, LLNLF-173C4.2, RP11-570P14.1, RP11-134F2.7, ANKRD34B, CTC-260E6.2, TMEM217, AC105399.2, CFC1, AC108039.1, SEPTIN5, AC005795.1, TMEM131,
RP11-226L15.1, FH, RPS15AP6, RP11-446E24.4, S100B, OR10R1P, MAST1, FGF14, PROCA1, ABC13-47488600E17.1, SP4, CCDC154, LAMP5, HNRNPMP1, PROC, RP11-198M15.1, IGHV3OR16-13, NUDT19P5, LONRF2P2, ARID1B, ZNF209P, RP11-341D18.5, AC027612.4, RP11-435F13.2, GTF2IP3,
CTB-187L3.1, RP11-259G18.1, HEY2, CEACAM3, RP11-557J10.3, FRG1FP, SYCE1, CH17-60O17.7, CTC-429P9.4, MMRN1, KLHL32, RPSAP43, AC007560.1, TMPRSS6, SYPL2, RP13-140E4.1, STRADBP1, HNRNPA1P2, RP1-47A17.1, RP13-383K5.4, CUBNP2, AP000949.1, RPS24P7, RP5-875O13.7, CDK5R2,
INSM2, VN1R12P, FAM90A15, RP11-613C6.4, FAM90A14, FAM90A3, FAM90A18, FAM90A19, FAM90A16, FAM90A9, H2AC7, FAM90A5, TERF1P4, KRT8P36, SLC25A1P5, MAPK8, DPH3P1, TSHB, PTTG3P, CTD-2370N5.3, RP11-751K21.1, ROPN1, RP11-611L7.2, GLIPR1L1, RP11-374M1.10,
CYP7A1, MCTP1, RYKP1, MAGEB16, CICP9, PBX2P1, GHRL, STK16, CBY2, ATP5F1AP2, GLYCTK, VSIG8, NTSR1, ZNF395, BRF2, INS-IGF2, CTB-85P21.1, RP1-168P16.3, MEPCE, PCSK2, ERBIN, RP11-473O4.1, RP3-468K18.7, SOX10, CIBAR1P1,
SEPTIN7P7, RP11-10G12.2, SMPD1, RP13-347D8.7, ASB1, MTCYBP19, COL25A1, MTND5P29, GFI1, NRTN, TMEM253, CTSLP8, F5, REC8, UBBP5, RP4-803A2.1, JMJD4, BCAN, RHBDF1, FRMD3, IGKV1-9, HNRNPA1P23, C8orf89, GDF9, CMAHP,
TTC1, IL6STP1, VPS37D, IGHD, INSL3, TATDN2P2, ELOA3BP, ZNF76, PMCHL2, IPO5, RP11-438J1.1, TBC1D3P2, RTN3P1, HSFX2, SLC2A3P4, PHF20, ELAPOR1, RAG1, DNASE1L2, IFNLR1, XRCC4, IGSF1, GMCL1, NSRP1P1, SERBP1P6,
CALY, ASAP2, GIPC3, MSH4, RPRD2, SHC4, PRDX2P1, HEY1, ALPK3, TPM3P6, HNRNPA1P36, PCDHA3, QPCT, LMBRD2, DUTP3, RHOT1P3, RP5-862P8.2, CCDC85C, AC005154.8, SIRPD, RPL21P126, CTCF, HSP90AA4P, MINAR1, F2,
H4C5, UQCRFS1P1, RP11-708L7.9, RHPN2, OR14C36, AP000797.2, HSPA8P18, RPS11P1, SBK3, DRGX, TMCC3, RP11-126D17.1, CTD-3105H18.4, RP11-697E2.9, PRDM2, CHRNB2, AC006994.3, LSM1P1, TADA2B, CDC25C, IGHV3-23, TAGLN2P1, B3GALT2, PEBP4, MYRIP,
TRIM22, PCDHB9, NAALADL1, RGS13, LRRC74A, RP11-383G10.3, RP11-490K7.1, RP3-391O22.3, SH3BP2, RP11-343B5.1, GAPDHP60, RP11-497H16.8, ZBTB5, DRC8, RP11-274E7.2, RP11-356M20.2, CFL1P5, AC145141.1, RP11-7F17.1, NES, OGFOD1P1, CD79B, TNFRSF17, RPS12P28, TCF19,
STXBP5L, ASMT, HEYL, VEZF1, DMRTC2, RABEP2, RPL12P26, DENND11, RP4-740C4.5, AC009299.5, KIF1A, CIB2, TPSB2, SPOCK3, AL135787.1, ZNF587B, PLEKHG6, LSMEM2, USP9YP21, DDI2, SLC5A5, VWA5A, SIDT2, RP11-240E2.2, UBXN4
